Organism: Caenorhabditis elegans
Source: WormEnrichr library GO Biological Process GeneRIF
Set type: genes linked to the term through PubMed papers that mention both

Genes (31):
- ash-2 (B30.2/SPRY domain-containing protein;Set1/Ash2 histone methyltransferase complex subunit ash-2)
- dot-1.1 (Histone-lysine N-methyltransferase, H3 lysine-79 specific)
- dpy-30 (Dosage compensation protein dpy-30)
- ego-1 (RNA-directed RNA polymerase)
- fcd-2 (FANCD2)
- fncm-1 (FANCM (Fanconi anemia complex component M) homolog)
- helq-1 (Helicase POLQ-like)
- him-17 (High Incidence of Males (increased X chromosome loss))
- his-24 (Histone 24)
- his-3 (Histone H2A)
- hpl-1 (Chromobox protein homolog hpl-1)
- hpl-2 (Chromobox protein homolog hpl-2)
- jmjd-3.1 (JmjC domain-containing protein;Lysine-specific demethylase jmjd-3.1)
- jmjd-5 (JmjC domain-containing protein 5;N-acetyltransferase domain-containing protein)
- mes-2 (Histone-lysine N-methyltransferase mes-2)
- mes-4 (Histone-lysine N-methyltransferase mes-4)
- met-2 (Histone-lysine N-methyltransferase met-2)
- morc-1 (ATPase morc-1)
- nrde-1 (Dynein regulatory complex subunit 7;SWIM-type domain-containing protein)
- nurf-1 (Bromo domain-containing protein;Bromodomain-containing protein;DDT domain-containing protein;Nucleosome-remodeling factor subunit NURF301;Nucleosome-remodeling factor subunit NURF301-like)
- rad-51 (DNA repair protein RAD51 homolog)
- rbr-2 (Lysine-specific demethylase rbr-2)
- rfs-1 (RAD51-like protein 1)
- rha-1 (ATP-dependent RNA helicase A;RNA helicase)
- rtel-1 (Regulator of telomere elongation helicase 1 homolog)
- set-1 (Histone-lysine N-methyltransferase set-1;SET domain-containing protein)
- set-2 (Histone-lysine N-methyltransferase set-2)
- set-25 (Histone-lysine N-methyltransferase set-25)
- spr-5 (Lysine-specific histone demethylase 1)
- wsp-1 (CRIB domain-containing protein)
- zfp-1 (Zinc finger protein zfp-1)

Gene list: histone lysine methylation (GO:0034968)
